# bile duct disease

Organism: Homo sapiens
Source: DISEASES (Jensen lab), knowledge channel; confidence from 1 to 5

A biliary tract disease located in one or more bile ducts.

Genes annotated directly: confidence 4, UniProtKB-KW (15):
- SEMA7A (semaphorin 7A (JohnMiltonHagen blood group))
- VPS33B (VPS33B late endosome and lysosome associated)
- MYO5B (myosin VB)
- VPS50 (VPS50 subunit of EARP/GARPII complex)
- CYP7B1 (cytochrome P450 family 7 subfamily B member 1)
- AMACR (alpha-methylacyl-CoA racemase)
- KIF12 (kinesin family member 12)
- HSD3B7 (hydroxy-delta-5-steroid dehydrogenase, 3 beta- and steroid delta-isomerase 7)
- SLC51A (solute carrier family 51 member A)
- PSKH1 (protein serine kinase H1)
- AKR1D1 (aldo-keto reductase family 1 member D1)
- ZFYVE19 (zinc finger FYVE-type containing 19)
- USP53 (ubiquitin specific peptidase 53)
- SLC25A13 (solute carrier family 25 member 13)
- TJP2 (tight junction protein 2)

Genes annotated directly: confidence 5, MedlinePlus (35):
- MET (MET proto-oncogene, receptor tyrosine kinase)
- PIK3CA (phosphatidylinositol-4,5-bisphosphate 3-kinase catalytic subunit alpha)
- BRCA2 (BRCA2 DNA repair associated)
- FGFR2 (fibroblast growth factor receptor 2)
- PBRM1 (polybromo 1)
- CDK6 (cyclin dependent kinase 6)
- ARID1A (AT-rich interaction domain 1A)
- TSC1 (TSC complex subunit 1)
- BRCA1 (BRCA1 DNA repair associated)
- IDH1 (isocitrate dehydrogenase (NADP(+)) 1)
- NRAS (NRAS proto-oncogene, GTPase)
- RB1 (RB transcriptional corepressor 1)
- TP53 (tumor protein p53)
- BAP1 (BRCA1 associated deubiquitinase 1)
- ERBB3 (erb-b2 receptor tyrosine kinase 3)
- ARAF (A-Raf proto-oncogene, serine/threonine kinase)
- PTEN (phosphatase and tensin homolog)
- RNF43 (ring finger protein 43)
- KRAS (KRas proto-oncogene, GTPase)
- NF1 (neurofibromin 1)
- GNAS (GNAS complex locus)
- TERT (telomerase reverse transcriptase)
- EGFR (epidermal growth factor receptor)
- IDH2 (isocitrate dehydrogenase (NADP(+)) 2)
- SMAD4 (SMAD family member 4)
- PTPN3 (protein tyrosine phosphatase non-receptor type 3)
- LAMA2 (laminin subunit alpha 2)
- PEG3 (paternally expressed 3)
- ROBO2 (roundabout guidance receptor 2)
- BRAF (B-Raf proto-oncogene, serine/threonine kinase)
- NDC80 (NDC80 kinetochore complex component)
- KMT2C (lysine methyltransferase 2C)
- PCDHA13 (protocadherin alpha 13)
- ABCC2 (ATP binding cassette subfamily C member 2)
- RADIL (Rap associating with DIL domain)

Genes annotated directly: confidence 5, MedlinePlus | confidence 4, UniProtKB-KW (4):
- ABCB4 (ATP binding cassette subfamily B member 4)
- ATP8B1 (ATPase phospholipid transporting 8B1)
- ABCB11 (ATP binding cassette subfamily B member 11)
- NR1H4 (nuclear receptor subfamily 1 group H member 4)

Further genes annotated to more specific terms (9):
- EPB42 (erythrocyte membrane protein band 4.2)
- ABCA2 (ATP binding cassette subfamily A member 2)
- JAG1 (jagged canonical Notch ligand 1)
- SPTA1 (spectrin alpha, erythrocytic 1)
- SPTB (spectrin beta, erythrocytic)
- ANK1 (ankyrin 1)
- SLC4A1 (solute carrier family 4 member 1 (Diego blood group))
- NOTCH2 (notch receptor 2)
- BCS1L (BCS1 ubiquinol-cytochrome c reductase complex chaperone)

Identifier: DOID:4138
Synonyms: bile duct diseases; bile duct disorder; disorder of bile duct
Parent terms: is a biliary tract disease
Child terms with annotated genes: cholestasis (29); Bile Duct Neoplasms (34)
